# response to external stimulus

Organism: Danio rerio
Source: ZFIN single-gene phenotypes, by affected structure or process
Aspect: biological process
Further genes annotated only to more specific terms: 341

Any process that results in a change in state or activity of a cell or an organism (in terms of movement, secretion, enzyme production, gene expression, etc.) as a result of an external stimulus.

Genes whose perturbation gives this phenotype (77):
- bch: (quality) bch<ti282b/ti282b> ZDB-PUB-060503-2
- unm_m749: (quality) unm_m749<m749> ZDB-PUB-060503-2
- tph2 (tryptophan hydroxylase 2 (tryptophan 5-monooxygenase)): (process quality) tph2<ct817/ct817> ZDB-PUB-190701-4
- myo6b (myosin VIb): (quality) myo6b<ru920/ru920> (TL) ZDB-PUB-060503-2
- rnf121 (ring finger protein 121): (quality) rnf121<tm342/tm342> ZDB-PUB-060503-2
- cacna1ab (calcium voltage-gated channel subunit alpha1 Ab): (quality) cacna1ab<tb204a> ZDB-PUB-060503-2; (arrested) cacna1ab<tm154/tm154> ZDB-PUB-120412-3; (quality) cacna1ab<tm154> ZDB-PUB-060503-2
- unm_m195: (quality) unm_m195<m195> (AB) ZDB-PUB-060503-2
- unm_m624: (quality) unm_m624<m624> (AB) ZDB-PUB-060503-2
- glc: (quality) glc<m309> (AB) ZDB-PUB-060503-2
- med14 (mediator complex subunit 14): (quality) med14<m673/m673> (AB) ZDB-PUB-060503-2
- chy: (quality) chy<t21118> (TU) ZDB-PUB-060503-2; (quality) chy<t23198> (TU) ZDB-PUB-060503-2
- unm_m572: (quality) unm_m572<m572> (AB) ZDB-PUB-060503-2
- unm_m272: (quality) unm_m272<m272> (AB) ZDB-PUB-060503-2
- brk: (quality) brk<m452> (AB) ZDB-PUB-060503-2
- mib1 (MIB E3 ubiquitin protein ligase 1): (quality) mib1<m178/m178> (AB) ZDB-PUB-060503-2; (quality) mib1<m132/m132> (AB) ZDB-PUB-060503-2
- unm_m386: (quality) unm_m386<m386> (AB) ZDB-PUB-060503-2
- unm_tp94g: (quality) unm_tp94g<tp94g> ZDB-PUB-060503-2
- twn: (quality) twn<m359> (AB) ZDB-PUB-060503-2
- unm_m723: (quality) unm_m723<m723> (AB) ZDB-PUB-060503-2
- unm_m522: (quality) unm_m522<m522> (AB) ZDB-PUB-060503-2
- frst: (quality) frst<m718> (AB) ZDB-PUB-060503-2
- unm_m246: (quality) unm_m246<m246> (AB) ZDB-PUB-060503-2
- unm_m260: (quality) unm_m260<m260> (AB) ZDB-PUB-060503-2
- dgn: (quality) dgn<m94> (AB) ZDB-PUB-060503-2; (quality) dgn<m372> (AB) ZDB-PUB-060503-2
- unm_m355: (quality) unm_m355<m355> (AB) ZDB-PUB-060503-2
- arnt2 (aryl hydrocarbon receptor nuclear translocator 2): (quality) arnt2<hi2639cTg> ZDB-PUB-060503-2; (quality) arnt2<hi1715Tg> ZDB-PUB-060503-2
- neurog1 (neurogenin 1): (quality) neurog1<hi1059Tg> ZDB-PUB-060503-2
- ste: (quality) ste<tf220/tf220> ZDB-PUB-060503-2
- musk (muscle, skeletal, receptor tyrosine kinase): (quality) musk<te314b/te314b> ZDB-PUB-060503-2
- unm_m446: (quality) unm_m446<m446> (AB) ZDB-PUB-060503-2
- lnf: (quality) lnf<m528> (AB) ZDB-PUB-060503-2; (quality) lnf<m551> (AB) ZDB-PUB-060503-2
- ssw: (quality) ssw<m762> (AB) ZDB-PUB-060503-2
- unm_m368: (quality) unm_m368<m368> (AB) ZDB-PUB-060503-2
- glrbb (glycine receptor, beta b): (quality) glrbb<tp221/tp221> ZDB-PUB-060503-2; (quality) glrbb<mi106a/mi106a> ZDB-PUB-060503-2; (quality) glrbb<tw38f/tw38f> ZDB-PUB-060503-2
- slc1a2b (solute carrier family 1 member 2b): (quality) slc1a2b<tk57/tk57> ZDB-PUB-060503-2
- unm_m334: (quality) unm_m334<m334> (AB) ZDB-PUB-060503-2
- unm_tg248c: (quality) unm_tg248c<tg248c> ZDB-PUB-060503-2
- unm_m92: (quality) unm_m92<m92> (AB) ZDB-PUB-060503-2
- unm_m564: (quality) unm_m564<m564> (AB) ZDB-PUB-060503-2
- unm_m154: (quality) unm_m154<m154> (AB) ZDB-PUB-060503-2
- unm_m434: (quality) unm_m434<m434> (AB) ZDB-PUB-060503-2
- unm_m519: (quality) unm_m519<m519> (AB) ZDB-PUB-060503-2
- myo7aa (myosin VIIAa): (quality) myo7aa<ty220/ty220> ZDB-PUB-060503-2
- unm_to15d: (quality) unm_to15d<to15d> ZDB-PUB-060503-2
- bgm: (quality) bgm<t21127> (TU) ZDB-PUB-060503-2
- chrna1 (cholinergic receptor nicotinic alpha 1 subunit): (quality) chrna1<dtbn12/dtbn12> ZDB-PUB-060503-2; (quality) chrna1<b107/b107> (AB) ZDB-PUB-060503-2; (arrested) chrna1<b107/b107> (AB) ZDB-PUB-961014-1246
- get1 (guided entry of tail-anchored proteins factor 1): (quality) get1<hi1482Tg> ZDB-PUB-060503-2
- lman2la (lectin, mannose binding 2 like a): (quality) lman2la<hi472Tg> ZDB-PUB-060503-2
- bub: (quality) bub<m450> (AB) ZDB-PUB-060503-2
- atp6v1e1b (ATPase H+ transporting V1 subunit E1b): (quality) atp6v1e1b<hi577aTg> ZDB-PUB-060503-2
- trpm7 (transient receptor potential cation channel, subfamily M, member 7): (quality) trpm7<b722> ZDB-PUB-060503-2; (quality) trpm7<tz310c> ZDB-PUB-060503-2; (quality) trpm7<j124e2> ZDB-PUB-060503-2; 1 more
- unm_m167: (quality) unm_m167<m167> (AB) ZDB-PUB-060503-2
- unm_m471: (quality) unm_m471<m471> (AB) ZDB-PUB-060503-2
- rapsn (receptor-associated protein of the synapse, 43kD): (quality) rapsn<th26/th26> ZDB-PUB-060503-2; (quality) rapsn<tm335/tm335> ZDB-PUB-060503-2; (quality) rapsn<tq265/tq265> ZDB-PUB-060503-2
- unm_m596: (quality) unm_m596<m596> (AB) ZDB-PUB-060503-2
- unm_m558: (quality) unm_m558<m558> (AB) ZDB-PUB-060503-2
- unm_m261: (quality) unm_m261<m261> (AB) ZDB-PUB-060503-2
- unm_m493: (quality) unm_m493<m493> (AB) ZDB-PUB-060503-2
- sfpq (splicing factor proline/glutamine-rich): (quality) sfpq<m427/m427> (AB) ZDB-PUB-060503-2; (quality) sfpq<tr241/tr241> ZDB-PUB-060503-2
- gli2a (GLI family zinc finger 2a): (quality) gli2a<ty119/ty119> ZDB-PUB-060503-2
- slc6a9 (solute carrier family 6 member 9): (quality) slc6a9<te301/te301> ZDB-PUB-060503-2
- kuk: (quality) kuk<m484> (AB) ZDB-PUB-060503-2
- nhm: (quality) nhm<m588> (AB) ZDB-PUB-060503-2
- unm_tf41b: (quality) unm_tf41b<tf41b> ZDB-PUB-060503-2
- unm_m562: (quality) unm_m562<m562> (AB) ZDB-PUB-060503-2
- bru: (quality) bru<m148> (AB) ZDB-PUB-060503-2
- atp2a1 (ATPase sarcoplasmic/endoplasmic reticulum Ca2+ transporting 1): (quality) atp2a1<mi25i/mi25i> ZDB-PUB-060503-2; (quality) atp2a1<mi289a/mi289a> ZDB-PUB-060503-2
- hyb: (quality) hyb<m385> (AB) ZDB-PUB-060503-2
- pdcd6ip (programmed cell death 6 interacting protein): (process quality) TU + MO2-pdcd6ip ZDB-PUB-181220-7
- roc: (quality) roc<tc239d/tc239d> ZDB-PUB-060503-2
- tdo: (quality) tdo<tm267e> ZDB-PUB-060503-2; (quality) tdo<th208> ZDB-PUB-060503-2; (quality) tdo<tp31> ZDB-PUB-060503-2; 7 more
- gon: (quality) gon<m407> (AB) ZDB-PUB-060503-2
- ful: (quality) ful<m157/m157> (AB) ZDB-PUB-060503-2; (quality) ful<m133/m133> (AB) ZDB-PUB-060503-2
- unm_m127: (quality) unm_m127<m127> (AB) ZDB-PUB-060503-2
- anh: (quality) anh<m403> (AB) ZDB-PUB-060503-2; (quality) anh<m149> (AB) ZDB-PUB-060503-2; (quality) anh<m767> (AB) ZDB-PUB-060503-2
- ache (acetylcholinesterase (Yt blood group)): (quality) ache<sb55/sb55> ZDB-PUB-060503-2
- unm_m237: (quality) unm_m237<m237> (AB) ZDB-PUB-060503-2

Identifier: GO:0009605
Synonyms: response to environmental stimulus
Parent terms: is a response to stimulus
Child terms with annotated genes: startle response (158); detection of external stimulus (41); tropism (2); response to mechanical stimulus (121); taxis (28); response to external biotic stimulus (11); pigment accumulation (14); reflex (21); cellular response to external stimulus (1); response to environmental enrichment (2)
